Organism: Homo sapiens
Source: Gene Ontology annotations
Aspect: biological process
Evidence codes: IDA direct assay

Genes annotated directly (1):
- MIR145 (microRNA 145): involved in, IDA (results in division of embryonic stem cell) PMID:19409607

GO term: negative regulation of somatic stem cell division
Any process that stops, prevents or reduces the frequency, rate or extent of somatic stem cell division.
Identifier: GO:1904676
Synonyms: down regulation of somatic stem cell division; down regulation of somatic stem cell renewal; down-regulation of somatic stem cell division; down-regulation of somatic stem cell renewal; downregulation of somatic stem cell division; downregulation of somatic stem cell renewal
Parent terms: is a negative regulation of cell division; is a regulation of somatic stem cell division
Regulates: negatively regulates somatic stem cell division
